Set: TG(24:1(15Z)/18:3(6Z,9Z,12Z)/22:6(4Z,7Z,10Z,13Z,16Z,19Z))
Species: Homo sapiens
Database: Harmonizome dataset HMDB Metabolites of Enzymes
Link: http://www.hmdb.ca/metabolites/HMDB52187
Set type: metabolite
Association: protein-metabolite associations by manual literature curation
Measurement: association by literature curation

Genes (34):
APOA1, APOA4, APOA5, APOB, APOC3, APOE, CD36, CEL, CES1, CETP, CPT1A, CPT1B, CPT2, DGAT1, DGAT2, LIPA, LIPC, LIPE, LIPF, LIPG, LPL, MGLL, MOGAT1, MOGAT2, MOGAT3,
MTTP, P4HB, PLB1, PNLIP, PNLIPRP1, PNLIPRP2, PNPLA3, PNPLA4, SLC27A1
